# PLK5 (polo like kinase 5 (inactive))

Organism: Homo sapiens
Source: KEA3, prePPI library
Content: binding partners predicted by PrePPI

Interacting proteins (201):
MATK, AKT1, MAP4K1, TNK2, TSSK3, STK40, JAK3, SNRK, STKLD1, ANKRD24, GSK3B, ANKK1, GUCY2F, ASB18, MAP3K19, MOS, ULK1, DGKZ, GRK1, HUNK, CDKL3, PSKH1, KSR2, MYLK3, STK11,
MAST2, MAP3K9, EHMT2, SIK1, PHKG2, PRKACG, TRAF2, PRKAA1, MAP3K21, ASB10, STK32C, CASKIN2, NUAK1, SGK2, PRKCB, ILK, MAST1, ERBB3, TGFBR1, SBK2, NEK10, CAMK2A, SIK3, MYLK2, LATS1,
PRKG1, ESPN, TSSK2, MAST4, PRKCD, TRIB1, NEK8, ESPNL, PRKCQ, MAST3, YWHAE, TSSK1B, PSKH2, BRSK1, ACVR1C, TTBK1, TLK1, INSRR, SRMS, MAP3K11, TRIO, MOK, CAMKK1, MAP3K2, SPEG,
ANK1, PDPK1, RPS6KL1, NEK11, PAK1, GRK2, EPHB6, PRKD2, RPS6KA4, MAP3K15, NOTCH1, STAT1, YWHAQ, EGFR, DYRK1A, GRK5, MAPK15, CDK15, DAPK3, NEK4, PTK6, MAP4K2, PRKG2, STK35, CAMKV,
MAP3K14, CDC42BPG, PAK4, TSSK4, HIPK4, BRSK2, LMTK1, HIPK3, CSNK1E, TESK1, CASKIN1, SH2D6, PNCK, ESR1, PRKCA, YWHAG, CDK4, PRKCZ, ABTB2, NUAK2, DDR2, TLK2, PAK6, YWHAZ, ERN2,
AAK1, PIM3, MAPKAPK2, KALRN, DMPK, CDK2, MAPK4, EPHA8, PRKCE, PIM2, ASB16, FGFR4, STK25, DYRK1B, CIT, JAK1, CDK13, TSSK6, PIM1, SRC, SRPK2, STK32A, CDC42BPA, MINK1, GRK6,
DCLK2, CAMK2B, AURKC, PLK3, DCLK3, PAK5, TRIB3, PRKCG, PRKCH, MAP3K10, WNK2, PHKG1, GUCY2D, MAP3K6, ULK4, MAPK6, USH1G, MAP3K4, EPHA10, PRKACA, MAPK11, DAPK1, PAK2, NPR1, ASPG,
CAMK1G, PLK1, KSR1, OBSCN, AMHR2, MYO3B, NRK, SRPK3, DAPK2, CSNK2A1, ATM, MIB2, IKBKE, IRAK1, ASB12, RPS6KA1, MARK2, RPS6KA6, ANKS3, NOTCH4, SIK2, NIM1K, EIF2AK3, DCLK1, SFN,
NEK5
